TPK1 (Homo sapiens): relations recorded in curated interaction databases

TPK1 interacts with C1orf174 (BioGRID) [PMID 33961781]; DCK (BioGRID) [PMID 33961781]; EGLN3 (BioGRID) [PMID 33961781]; GALNT9 (BioGRID) [PMID 33961781]; ISX (BioGRID) [PMID 33961781]; NOTCH2NLA (BioGRID) [PMID 33961781]; NR3C1 (BioGRID) [PMID 31182584]; NSF (BioGRID) [PMID 33961781]; OPLAH (IntAct/BioGRID) [PMID 32296183]; PARP2 (IntAct) [PMID 21812934]; PCGF3 (BioGRID) [PMID 33961781]; PISD (BioGRID) [PMID 33961781]; PLS1 (BioGRID) [PMID 33961781]; PTEN (BioGRID) [PMID 33961781]; RAD23A (BioGRID) [PMID 19292762]; RASL11A (BioGRID) [PMID 33961781]; RHNO1 (BioGRID) [PMID 33961781]; RIGI (BioGRID) [PMID 32513696]; SERTAD1 (BioGRID) [PMID 33961781]; SPIN4 (BioGRID) [PMID 33961781]; TEKT4P2 (BioGRID) [PMID 33961781]; TMEM18 (BioGRID) [PMID 33961781]; TMEM69 (BioGRID) [PMID 33961781]; UBE2J2 (BioGRID) [PMID 33961781]; ZCCHC9 (BioGRID) [PMID 33961781].